Disease: spastic quadriplegic cerebral palsy 2
Species: Homo sapiens
Database: Alliance of Genome Resources disease annotations
Description: A spastic quadriplegic cerebral palsy that has material basis in deletion of the ANKRD15 gene (KANK1) inherited on the paternal allele.
Identifier: DOID:0081360
Synonyms: CPSQ2; KANK1-RELATED CONDITION; KANK1- RELATED DISORDER
Parent terms: is a spastic quadriplegic cerebral palsy
Evidence codes: IAGP association of genotype and phenotype

Associated genes (1):
- KANK1 (KN motif and ankyrin repeat domains 1): implicated, IAGP
